# Gtf2b (general transcription factor IIB)

Organism: Mus musculus
Source: ChIP-Atlas target genes
Method: ChIP-seq peaks within 1 kb of the transcription start site, averaged over public experiments; at most 1,000 genes are listed

Genes ranked by mean peak score (1000):
Eapp, Tti2, Rdm1, Poldip3, Grcc10, Polr2a, Atf4, Cdkn2aip, Tex14, H3f3b, Csrp2, Srsf7, Znfx1, Jund, H3c6, Alyref2, Hspa8, Arl15, Gtf2b, Dgat2, Amd2, Amd1, Hspa5, H2ax, Utp14b,
Acsl3, Mat2a, Hmox1, Lrp6, Gadd45b, Ctsl, H4c8, Nabp1, Id3, Rpl3, Mknk2, Sqstm1, Ube2s, Hsp90aa1, Sfpq, H1f2, Cd81, Gtf3c6, Gtf2f1, Piezo1, H3c7, H2bc9, Rhob, Prdx1, Btg1,
H2ac19, H2ac18, Rpl41, Tamalin, Zfp36l1, Srsf2, Mfsd11, Slc25a4, Tob1, Ftl1, Tubb4b, Oaz1, Sgk1, Egr1, Rps9, H3c14, H3c13, H2bc18, Rps20, Icam1, H4c4, H1f3, H2bc24, H2bc23, H2ac24,
H2ac23, Pnp, Klf2, H3c15, Arrdc2, Phf5a, Aco2, H4c18, Dnaja1, H1f4, Hexim1, Smc3, H2bc13, H2ac13, Gadd45g, Ifrd1, Eef1a1, Tpi1, Mphosph9, Mtrfr, Sod1, Npm1, H4c3, Baiap2, Id1,
Taf4b, Calr, Txn1, H2bc4, H2ac6, Jpt1, Arl6ip1, Actb, Tpt1, Cited2, Gapdh, Pabpc1, G3bp1, H4c2, Skp1, Rps12, Srsf3, H2bc21, H2ac21, H2ac20, Calm1, Ptma, Sptan1, Smtn, Txnip,
P4hb, Slc2a3, Rnf19b, Pdlim7, H4f16, Tsc22d1, Glce, Errfi1, Fus, Rps28, Ndufa7, Slc20a1, H4c9, Slc38a2, Ddx5, Cep95, Kdm4c, Upf3a, Ints6, Eif4a1, Mcl1, Zbtb37, Srsf6, Slc3a2, Taf1d,
Bkgd, Ppia, H4c11, Ccn1, Rps13, Hnrnpab, Hnrnph1, Fos, Gtf2a1, Glul, Ppp1r10, Mrps18b, Ctnnb1, Fth1, Cdkn1a, Ubb, H3f3a, G3bp2, Ier2, Vcl, Rps6, Pabpc4, Klf4, Rplp0, H2bc11,
H2ac11, Tatdn3, Nsl1, Dhx9, Traf7, H2bc22, H2ac22, Polr3d, Junb, Slc7a5, H2bc12, H2ac12, Sdc4, Ddit4, Fam53c, Tuba1b, Pnrc1, Nasp, Ier5l, Eif1, Hnrnpdl, Enoph1, H4c17, Csrnp2, Arl4d,
Zfand5, Cd164, Peli1, Rps3a1, Slbp, Rpl13, Marcksl1, Nufip2, Ywhag, Dnajb9, P4ha1, H2az1, Hsp90ab1, H2ac25, H2bc15, H2ac15, Ahcy, Sde2, Rps3, Caprin2, Rps2, Nfkbia, H4c1, Chchd2, Mafb,
Rpl10, Aldoa, Selenop, H3c11, Gls, Uchl1, Slc16a1, Dynll1, Sned1, Prpsap2, BC005537, Aplp2, Rpl23, Hspb1, Sertad1, Slc9a1, Luc7l, Socs3, Mapre1, Rpl12, Lrsam1, H4c12, Hnrnpa1, Cbx5, Hectd4,
Hsd17b7, Rplp1, Atp1b3, Ier5, Slc5a3, Mrps6, Nucleolin, Snx5, Mgme1, Dstn, Srsf1, Rps16, H3c10, Rps27rt, Rab13, Ddit3, Tra2a, Hmga1b, Hmga1, Trim28, Cirbp, Rps10, Ubc, 2410002F23Rik, Tuba1c,
Zfp207, Nxf1, Taf13, Odc1, Frmd6, Rps19, Nfe2l2, H3c2, Eef2, Epc1, Rcn2, Tex19.1, Eif4g2, Klf6, Rpl36al, Mgat2, Azin1, Rpl31, Hnrnpa2b1, Cbx3, Por, Styxl1, Mdh2, Naca, Dnajb4,
Tuba4a, Cltc, Ndufs1, Eef1b2, Rps7, Rpl7a, Med22, C2cd4b, Dynlt2a2, Dynlt2a3, H1f1, Pkm, Amotl2, Jun, Ddx3x, Ptp4a1, Sphk2, Rpl18, Ccn2, Ier3, Nfat5, Dusp1, Pcbp2, Adamts1, Med21,
Alas1, Hnrnpc, Tubb2a, Tcte3, Rpl5, Rpl22l1, Sf3b1, Zswim3, Acot8, Tubb5, Rnd3, Ermardl2, Tnrc6c, Calm2, Rplp2, Map2k2, Anp32e, Actr3, Rpl10a, Rpl18a, Ermardl1, Fubp1, Rps24, Ahctf1, Serbp1,
H4c14, Herpud1, Raly, Epas1, Mrpl1, Rraga, Ipo8, Uhrf2, Mtg1, Rps21, Hif1a, Id2, Rpl17, Mrpl45, Tmem131, Rps26, Rpsa, Tcta, Rhoa, Atp5mc3, Retsat, Elmod3, Rps5, Hap1, Pcna,
Rpl28, Eif5, Uspl1, Slc25a39, Rbm39, Hspa1b, Clk1, Wsb1, Gpx1, Eif3a, Hmgb2, Prpf3, Jup, Tubd1, Rps6kb1, Krr1, Slc25a5, Tmem209, Ssmem1, Gpi1, Cdk12, Arrdc3, Rpl15, Nkiras1, Rack1,
Rpl32, Actg1, Mob1b, Atp5f1b, Rap1a, Cfl1, Rps8, H3c3, Ermard, Rsrc2, Kntc1, Rpl8, Zfp36l2, Rpl14, Tiparp, Vamp1, B230219D22Rik, Acp2, Mrpl39, Bacc1, Aff1, Mcu, Fpgs, Topors, Tzmp1,
H1f5, Acer2, Pdia3, Catsper2, Zfp655, Tuba1a, Ncoa4, Rpl30, Slc4a11, Tomm20, Acly, Ulk1, Rpl13a, Tbc1d13, Nrf1, Tfcp2l1, Rps17, Fnbp1, Taf15, Rps23, Nptn, Fam133b, 1810009A15Rik, Ptbp1, Taf4,
Rpl27, Sap130, H2bc8, H2ac8, Mgat4a, Mtf2, Ing2, Cks2, Rps15, Rpl27a, Hspa1l, Hspa1a, Rps15a, Dpy19l4, Drc8, Depdc7, Raf1, Gk5, Uqcrh, Lrrc41, H4c6, Gsta4, Fem1b, Pbld2, Hnrnph3,
Rps4x, Tnrc6b, Sephs2, Rps27a, Clhc1, Nptx2, Mrpl44, Ppp1r15a, Plekha4, Btbd10, Itpr1, Stk17b, Odad4, Spg11, Sugct, Mplkip, Ccnl1, Dgkh, H2bc3, Rbm14, Gm21992, Mt1, Adpgk, Rpl23a, Fam117a,
Cdc37l1, Ywhaq, Tsc22d2, Ubn2, H3c1, Bzw1, Atl2, Rpl26, Chka, Tpm1, Irs2, D030056L22Rik, Rnpc3, Gpx4, Rpl37, Sf3b4, Psme4, Btg2, Slc2a1, Cdk5rap1, Ndufs3, Kbtbd4, Set, Insig1, Csnk1a1,
Plk2, Rsf1, Aamdc, Btf3, Sap18b, Sap18, Drg1, Endog, Tmem138, Cyb561a3, Atp2a2, Srp19, Eef1g, Clu, Tfrc, Alkbh3, Rpl9, Lias, Ctdsp2, Rpl29, Sec61a2, Rnf4, Ndfip1, Rbbp6, Tnks2,
Mrpl21, Ighmbp2, Ifngr1, Cse1l, Rpl11, Ints14, Cutc, Cox15, Fabp3, Slc25a33, Rfx3, Cox5a, Mt2, Pdlim5, Nploc4, Rpl7, Snu13, Xbp1, Paip2b, Slc18a1, Atp6v1b2, Zfp706, Mylip, Cat, Apoe,
Rnf146, Usp53, Ccdc15, Hmgcs1, Msmo1, Mak16, Hapstr1, Slc25a3, Kctd5, Sox2, Atp1b1, Srsf5, Haus1, Rpl36a, Ccnyl1, Asmt, Rab33b, Vapa, Ipo7, Bclaf1, Atp5f1a, Vim, Kdm6a, Paxip1, Gpr155,
B2m, H2ac4, Nop14, Grk4, Prnp, Prn, Nfkbiz, Zwilch, Rpl4, Rpl7l1, Rbm25, Dbr1, Rnf10, Sh3bp4, Rad54l2, Hnrnpa0, Bsg, Rpl35a, Iqcg, Thada, Abl2, Tra2b, Irf8, Trp53rkb, Litaf,
Rpl6, Wnk1, Tmem242, Map2k4, Actn2, Kit, Dcaf10, Cct8, Dus1l, Akap13, Trp53inp1, Txnl1, Psmd5, Setd5, Srp68, Nprl3, Selenot, B4galt3, Etnk1, Tmem60, Phtf2, Nars1, Fabp5, Spindoc, Eml4,
Gpcpd1, Ube2z, H2bc6, Shld2, Glud1, Rpl24, Rbm34, Nup54, Nsrp1, Tmsb10, Trap1, Ern1, Ldha, Rnf111, Snrnp27, Rps29, Timm8b, Sdhd, Lgr4, Ubxn6, Hdgfl2, Slc72a1, Appbp2, Agk, Eif4e2,
Ap1g1, Pcf11, Gtf3c3, Tob2, Cxcr4, Tmem183a, Cct4, Washc4, Trpm7, Rnf103, Tpp2, Trir, Pdss2, Rpl36, Ncaph, Rtn4, F2r, Snrpb, H3c4, Cdo1, Lin9, Fh1, Hdlbp, Drg2, Trip4,
Sirt1, Haus4, Tmsb4x, Tmem116, Erp29, Mtmr2, Zbtb44, Rfc4, Clic4, Clta, Mbnl2, Rapgef6, Sub1, Kpna4, Flvcr1, Srsf10, Sdha, Ccdc127, Hk2, Cdc5l, Taco1, Asph, Canx, Sp1, Irf1,
Hspb8, Anapc10, Abce1, Nedd9, Fzd7, Fam43a, Aasdh, Stau1, Fn1, Hes1, Eci1, Mpdu1, Cnbp, Lrrc28, Rpl22, Rpl38, Smg5, Mageb3, Ctdspl2, Ccnt1, Tmem208, Fbxl9, Zc3h11a, Zbed6, Mrpl16,
Kin, Atp5f1c, Tex30, Khdc4, Ppp1r3c, Fkbp1a, Ctdp1, Pradc1, Cct7, Atf3, Hnrnpm, Cox10, Arc, Rnf149, Srsf4, Emc7, Mpp7, Spg7, Ctsb, Rwdd1, Gfpt2, Ankrd11, Ing1, Nsa2, Hexim2,
Gfm2, Hhex, Exo5, Matr3, Nop58, Mapk1, Ndel1, Arih1, Mysm1, Son, Gart, Bcl2l13, Snrpd3, Gucd1, Rtn3, Sumo2, Dbi, 3110009E18Rik, Ywhae, Rcan1, Rpl19, H1f0, Tmco1, Ube2j2, Cabyr,
Tmpo, Rbm12, Cpne1, Atp5mc2, Fam149b, Ecd, Csde1, Ddx17, Pgrmc1, Zfp36, Srgap2, Fam72a, Pspc1, Hspe1, Hspd1, Mrpl12, Nudt4, Ndufc2, Eif4h, Btbd8, Plod1, Uba2, Sin3b, Nup62, Il4i1b,
Atf5, Sack1d, Hexb, Ddb1, Rpl21, Hspa4, Tubgcp5, Prpf40a, Arl6ip6, Golph3, Hspa9, Gpr19, Atf7ip2, Ppp4r3a, Tomm34, Ppp1r12a, Snrpg, Shf, Sec62, Hnrnpf, Zfp397, Unk, Morc3, Pbrm1, Mtbp,
Mrpl13, Cpsf6, Trappc1, Oat, Cntrob, Itm2b, Mettl16, Tbrg4, Ythdc1, Irf2bp2, Atp6v1e1, Ep400, Prodh, Ctbs, Top1, Ssbp1, Pcmtd1, Ccdc57, Cpsf1, Vma12, Poldip2, Gclc, Rpl37a, Kdsr, Srek1,
Klf7, Gan, Hax1, Epha2, Gadd45a, Smarcc1, Nqo1, Mtif2, Lsm14a, Zscan21, Gon4l, Mtmr12, Mrps35, Ube2a, Lap3, Zswim6, Notch2, Eif4ebp2, Akr1b1, Id4, Rps14, Dctn6, Cdk13, Fdxr, Zfp959,
Etf1, Pcif1, H1f10, Dusp5, Wipi2, Pcnp, Nme1, Eif2s2, Rmi1, Hnrnpk, Malsu1, Birc6, Large1, Eif5a, Ptcd2, Mrps27, Mnt, Micos10, Wdr1, Stx16, Tab2, Anapc1, Slc15a4, Zc3h15, Txndc12,
Btf3l4, Ints12, Gstcd, Ctnnd1, Atp1a1, Map1lc3b, Caap1, Prrc2a, Nop2, Gpatch8, Micu1, Anln, Matcap2, Srcap, Ezh2, Btaf1, Pigl, Phaf1, Epcam, Marchf7, Ttc17, Prcp, Ddias, Cipc, Pten,
Ncor1, Fasn, Prmt7, Sf3b3, Cog4, Gars1, Ywhaz, Pex12, Fnbp4, Ubald1, Gmps, Uba6, Mrpl15, Rnf34, Nap1l1, Atf2, Wdr89, Thumpd3, Ugdh, Schip1, Rbm38, Sec61g, Herc1, Mest, Sat1,
Herc2, Dhodh, Actn1, Rundc3b, Ass1, Ankrd17, Slc30a9, Apc, Eif3b, Mrfap1, Orc5, Npc2, Isca2, Ccnc, Ankle2, Stt3b, Pak2, Aldh4a1, Sumo1, Ddx39b, Ttc9c, Hnrnpul2, Kdm5b, Rasl11b, Elavl3
